Organism: Homo sapiens
Source: Probes & Drugs

Targets (21):
- ALDH1A1 (aldehyde dehydrogenase 1 family member A1): biochemical pActivity 4.85
- ALOX12 (arachidonate 12-lipoxygenase, 12S type): biochemical pActivity 4.9
- ALOX15 (arachidonate 15-lipoxygenase): biochemical pActivity 5.6
- APBA1 (amyloid beta precursor protein binding family A member 1): biochemical pActivity 4.93
- CACNA1B (calcium voltage-gated channel subunit alpha1 B): biochemical pActivity 4.93
- CASP1 (caspase 1): biochemical pActivity 4.7
- CASP7 (caspase 7): biochemical pActivity 4.6
- FBXO3 (F-box protein 3): biochemical pActivity 5.8
- FFP: biochemical pActivity 5.9
- FTL (ferritin light chain): biochemical pActivity 4.55
- HPGD (15-hydroxyprostaglandin dehydrogenase): biochemical pActivity 5.05
- HSD17B10 (hydroxysteroid 17-beta dehydrogenase 10): biochemical pActivity 5.0
- IMPA1 (inositol monophosphatase 1): biochemical pActivity 4.75
- KMT2A (lysine methyltransferase 2A): biochemical pActivity 4.68
- KRAS (KRas proto-oncogene, GTPase): biochemical pActivity 5.15
- LEF: biochemical pActivity 4.9
- MAPT (microtubule associated protein tau): biochemical pActivity 5.28
- MEN1 (menin 1): biochemical pActivity 4.68
- POLB (DNA polymerase beta): biochemical pActivity 4.5
- PTPN11 (protein tyrosine phosphatase non-receptor type 11): biochemical pActivity 4.9
- TGR: biochemical pActivity 4.55

Compound: GNF-PF-3464
